positive regulation of integrin biosynthetic process (GO:0045726)
Mus musculus, miEAA, GO Annotations indirect mature

microRNAs (16):
- mmu-miR-1192
- mmu-miR-141-3p
- mmu-miR-145a-5p
- mmu-miR-199a-5p
- mmu-miR-200a-3p
- mmu-miR-2136
- mmu-miR-23a-3p
- mmu-miR-23b-3p
- mmu-miR-31-5p
- mmu-miR-335-3p
- mmu-miR-466d-5p
- mmu-miR-466i-5p
- mmu-miR-466k
- mmu-miR-466l-5p
- mmu-miR-495-3p
- mmu-miR-503-5p
